# adult Drosulfakinin MP3 neuron

Organism: Drosophila melanogaster
Source: Alliance of Genome Resources curated wild-type expression

Adult neuron that secretes Drosulfakinin and is found in a cluster of two cells in each hemisphere, lateral to the MP1 cells in the medial protocerebrum (Nichols and Lim, 1996; Wu et al., 2019). It projects to the superior medial and lateral protocerebrum and the lateral horn (Wu et al., 2019). It is predominantly ipsilateral, but in some cases extends a short way into the contralateral hemisphere in the dorsal part of the brain (Wu et al., 2019). It also expresses fruitless, but is not sexually dimorphic (Wu et al., 2019).

Genes expressed here (2):
- fru (fruitless): (adult stage, in situ reporter) PMID:31628317
- Dsk (Drosulfakinin): (adult stage, in situ reporter) PMID:31628317

Identifier: FBbt:00051432
Synonyms: DSKMP3
Parent terms: is a fruitless expressing neuron; is a adult Drosulfakinin neuron; is a adult peptidergic neuron; is a adult CNS neuron
